Organism: Homo sapiens
Source: miEAA, NPInter mature

microRNAs (4):
- hsa-miR-106a-3p
- hsa-miR-488-3p
- hsa-miR-501-3p
- hsa-miR-665

microRNA set: RP13-1032I1.7
